Organism: Homo sapiens
Source: DisGeNET, all sources
Class: Disease or Syndrome

Score below 0.1, mostly text-mined (24):
IL17A ART4 CD80 CFTR DFFA DOK1 HLA-A IFNG IL4 CXCL10 LSAMP MT-ND4 PRF1 NECTIN1 TNF EIPR1 VEGFA TNFRSF14 DOK2 LAMP3 TBK1 FAM20C MIR132 MIR155

Disease: Eye Infection
UMLS: C0015403
